# Charcot-Marie-Tooth disease type 4K

Organism: Xenopus tropicalis
Source: Alliance of Genome Resources disease annotations
Evidence codes: IEA electronic annotation

A Charcot-Marie-Tooth disease type 4 that has material basis in homozygous or compound heterozygous mutation in the SURF1 gene on chromosome 9q34.

Associated genes (1):
- surf1 (SURF1, cytochrome c oxidase assembly factor): implicated via orthology, IEA based on SURF1 (Hsa)

Identifier: DOID:0110187
Synonyms: autosomal recessive Charcot-Marie-Tooth disease type 4K; CHARCOT-MARIE-TOOTH DISEASE, DEMYELINATING, AUTOSOMAL RECESSIVE, TYPE 4K; Charcot-Marie-Tooth disease, demyelinating, type 4K; CHARCOT-MARIE-TOOTH NEUROPATHY, DEMYELINATING, AUTOSOMAL RECESSIVE, TYPE 4K; CMT4K; SURF1-related Charcot-Marie-Tooth disease type 4
Parent terms: is a Charcot-Marie-Tooth disease type 4; is a autosomal recessive disease
